GO term: bone remodeling
Species: Macaca mulatta
Database: Gene Ontology annotations
Description: The continuous turnover of bone matrix and mineral that involves first, an increase in resorption (osteoclastic activity) and later, reactive bone formation (osteoblastic activity). The process of bone remodeling takes place in the adult skeleton at discrete foci. The process ensures the mechanical integrity of the skeleton throughout life and plays an important role in calcium homeostasis. An imbalance in the regulation of bone resorption and bone formation results in many of the metabolic bone diseases, such as osteoporosis.
Identifier: GO:0046849
Synonyms: bone remodelling
Parent terms: is a tissue remodeling
Child terms with annotated genes: ossification involved in bone remodeling (1); bone resorption (11)
Aspect: biological process
Evidence codes: IBA biological aspect of ancestor; IEA electronic annotation

Genes annotated directly (1):
- EFNA2 (ephrin A2): involved in, IBA; IEA

Genes annotated directly: involved in, IEA (7):
EPHA2, GJA1, HTR1B, LGR4, NOTCH2, SPP2, TRAF6

Further genes annotated to more specific terms (11):
ACP5, GPR55, PRKACA, PTH, PTH1R, PTK2B, PTN, RAB3D, SRC, TNFSF11, TPP1
